microRNA set: positive regulation of T cell activation (GO:0050870)
Species: Homo sapiens
Database: miEAA, GO Annotations indirect mature

microRNAs (330):
hsa-miR-548w, hsa-miR-22-5p, hsa-miR-744-5p, hsa-miR-6880-5p, hsa-miR-3167, hsa-miR-6894-5p, hsa-miR-27b-3p, hsa-miR-3613-3p, hsa-miR-7160-5p, hsa-miR-6736-5p, hsa-miR-301b-5p, hsa-miR-876-3p, hsa-miR-106a-5p, hsa-miR-5684, hsa-let-7b-5p, hsa-miR-3928-3p, hsa-miR-548l, hsa-miR-6851-5p, hsa-miR-548h-5p, hsa-miR-4514, hsa-miR-4708-5p, hsa-miR-6732-5p, hsa-miR-4763-3p, hsa-miR-6761-5p, hsa-miR-1233-3p,
hsa-miR-6798-3p, hsa-miR-93-5p, hsa-miR-20a-5p, hsa-miR-940, hsa-miR-186-5p, hsa-miR-2467-5p, hsa-miR-195-3p, hsa-miR-6807-5p, hsa-miR-3692-5p, hsa-miR-4291, hsa-miR-4287, hsa-miR-3165, hsa-miR-5194, hsa-miR-4744, hsa-miR-1224-5p, hsa-miR-4736, hsa-miR-450b-5p, hsa-miR-3922-5p, hsa-miR-197-3p, hsa-miR-527, hsa-miR-4633-5p, hsa-miR-548ak, hsa-miR-513b-3p, hsa-miR-16-5p, hsa-miR-6756-5p,
hsa-miR-4753-5p, hsa-miR-1250-3p, hsa-miR-125b-5p, hsa-miR-6741-5p, hsa-miR-6514-3p, hsa-miR-505-3p, hsa-miR-4516, hsa-miR-4692, hsa-miR-1245a, hsa-miR-1207-5p, hsa-miR-301a-5p, hsa-miR-4439, hsa-miR-548ae-5p, hsa-miR-6857-3p, hsa-miR-7704, hsa-miR-6499-3p, hsa-miR-580-3p, hsa-miR-4673, hsa-miR-3619-5p, hsa-miR-6745, hsa-miR-4649-5p, hsa-miR-27a-3p, hsa-miR-1260b, hsa-miR-6825-5p, hsa-miR-423-5p,
hsa-miR-3609, hsa-miR-6729-5p, hsa-miR-5703, hsa-miR-33b-3p, hsa-miR-642a-5p, hsa-miR-6846-3p, hsa-miR-4263, hsa-miR-6836-3p, hsa-miR-155-5p, hsa-miR-146a-3p, hsa-miR-4768-5p, hsa-miR-548aw, hsa-miR-7106-5p, hsa-miR-130b-5p, hsa-miR-1293, hsa-miR-21-5p, hsa-miR-380-3p, hsa-miR-1253, hsa-miR-576-5p, hsa-miR-216a-3p, hsa-miR-7150, hsa-miR-579-3p, hsa-miR-4483, hsa-miR-383-3p, hsa-miR-369-5p,
hsa-miR-1915-3p, hsa-miR-6718-5p, hsa-miR-623, hsa-miR-203b-5p, hsa-miR-6770-5p, hsa-miR-20b-5p, hsa-miR-3652, hsa-miR-548a-5p, hsa-miR-2276-5p, hsa-miR-502-3p, hsa-miR-4430, hsa-miR-548ay-5p, hsa-miR-4653-5p, hsa-miR-4460, hsa-miR-139-3p, hsa-miR-518a-5p, hsa-miR-548ad-5p, hsa-miR-5696, hsa-miR-676-5p, hsa-miR-6510-5p, hsa-miR-4539, hsa-miR-211-5p, hsa-miR-4755-5p, hsa-miR-876-5p, hsa-miR-188-3p,
hsa-miR-6764-5p, hsa-miR-3133, hsa-miR-16-2-3p, hsa-miR-548i, hsa-miR-4329, hsa-miR-3681-3p, hsa-miR-4434, hsa-miR-3191-5p, hsa-miR-4524a-3p, hsa-miR-548bb-5p, hsa-miR-548y, hsa-miR-548c-3p, hsa-miR-8071, hsa-miR-548c-5p, hsa-let-7g-3p, hsa-miR-616-3p, hsa-miR-590-3p, hsa-miR-4645-5p, hsa-miR-153-5p, hsa-miR-4286, hsa-miR-515-3p, hsa-miR-4251, hsa-miR-204-5p, hsa-miR-595, hsa-miR-324-5p,
hsa-miR-4509, hsa-miR-6513-3p, hsa-miR-497-3p, hsa-miR-568, hsa-miR-3136-5p, hsa-miR-214-3p, hsa-miR-6884-5p, hsa-miR-136-5p, hsa-miR-548au-5p, hsa-miR-6893-5p, hsa-miR-6124, hsa-miR-548o-5p, hsa-miR-181b-5p, hsa-miR-7844-5p, hsa-miR-1251-5p, hsa-miR-6809-3p, hsa-miR-1914-3p, hsa-miR-548am-5p, hsa-miR-6738-5p, hsa-miR-589-5p, hsa-miR-379-3p, hsa-miR-625-3p, hsa-miR-4301, hsa-miR-214-5p, hsa-miR-2113,
hsa-miR-548ar-5p, hsa-miR-6792-5p, hsa-miR-24-3p, hsa-miR-8054, hsa-miR-4323, hsa-miR-124-3p, hsa-miR-411-3p, hsa-miR-520h, hsa-miR-548ah-5p, hsa-miR-363-5p, hsa-miR-26b-5p, hsa-miR-4513, hsa-miR-5590-3p, hsa-miR-548as-5p, hsa-miR-6734-5p, hsa-miR-5694, hsa-miR-3689d, hsa-miR-6722-3p, hsa-miR-4689, hsa-miR-627-3p, hsa-miR-888-5p, hsa-miR-375-3p, hsa-miR-4511, hsa-miR-1304-5p, hsa-miR-6765-5p,
hsa-miR-4701-3p, hsa-miR-5584-3p, hsa-miR-548ap-5p, hsa-miR-17-5p, hsa-miR-6859-3p, hsa-miR-193b-5p, hsa-miR-6808-5p, hsa-miR-4269, hsa-miR-5692a, hsa-miR-122-5p, hsa-miR-1225-3p, hsa-miR-331-3p, hsa-miR-6721-5p, hsa-miR-148a-5p, hsa-miR-6832-3p, hsa-miR-766-5p, hsa-miR-3156-3p, hsa-miR-3943, hsa-miR-4536-5p, hsa-miR-1287-5p, hsa-miR-618, hsa-miR-3973, hsa-miR-877-3p, hsa-miR-3148, hsa-miR-26a-5p,
hsa-miR-6715b-5p, hsa-miR-548j-5p, hsa-miR-4706, hsa-miR-4495, hsa-miR-106b-5p, hsa-miR-134-5p, hsa-miR-3118, hsa-miR-335-3p, hsa-miR-526b-5p, hsa-miR-1287-3p, hsa-miR-3184-5p, hsa-miR-4685-3p, hsa-miR-548k, hsa-miR-5006-3p, hsa-miR-335-5p, hsa-miR-532-5p, hsa-miR-498-5p, hsa-miR-4496, hsa-miR-96-3p, hsa-miR-7847-3p, hsa-miR-6829-3p, hsa-miR-17-3p, hsa-miR-6892-3p, hsa-miR-4531, hsa-miR-744-3p,
hsa-miR-1297, hsa-miR-4259, hsa-miR-6516-3p, hsa-miR-6778-3p, hsa-miR-561-5p, hsa-miR-6777-3p, hsa-miR-495-3p, hsa-miR-141-5p, hsa-miR-6766-5p, hsa-miR-501-3p, hsa-miR-519d-3p, hsa-miR-6079, hsa-miR-1-3p, hsa-miR-519e-3p, hsa-miR-6783-5p, hsa-miR-3617-3p, hsa-miR-124-5p, hsa-miR-485-5p, hsa-miR-761, hsa-miR-548d-5p, hsa-miR-548av-5p, hsa-miR-520g-3p, hsa-miR-769-5p, hsa-miR-2355-5p, hsa-miR-502-5p,
hsa-miR-142-5p, hsa-miR-548ab, hsa-miR-18a-5p, hsa-miR-3915, hsa-miR-6791-3p, hsa-miR-526b-3p, hsa-miR-128-3p, hsa-miR-206, hsa-miR-1909-3p, hsa-miR-6757-5p, hsa-miR-6833-3p, hsa-miR-140-5p, hsa-miR-491-3p, hsa-miR-765, hsa-miR-922, hsa-miR-6875-3p, hsa-miR-7154-3p, hsa-miR-4670-3p, hsa-miR-4756-3p, hsa-miR-3188, hsa-miR-1260a, hsa-miR-6731-3p, hsa-miR-6749-3p, hsa-miR-323a-5p, hsa-miR-548aq-5p,
hsa-miR-4802-3p, hsa-miR-6855-3p, hsa-miR-340-5p, hsa-miR-1251-3p, hsa-miR-486-3p, hsa-miR-3135b, hsa-miR-548b-5p, hsa-miR-192-5p, hsa-miR-1262, hsa-miR-4469, hsa-miR-3978, hsa-miR-559, hsa-miR-6769a-3p, hsa-miR-6811-3p, hsa-miR-615-3p, hsa-miR-4781-5p, hsa-miR-664b-3p, hsa-miR-3975, hsa-miR-5010-3p, hsa-miR-4680-5p, hsa-miR-98-5p, hsa-miR-6515-3p, hsa-miR-6858-5p, hsa-miR-3921, hsa-miR-4465,
hsa-miR-4764-5p, hsa-miR-4804-3p, hsa-miR-1228-5p, hsa-miR-5003-3p, hsa-miR-4796-3p
